Disease: orthostatic hypotension 1
Species: Homo sapiens
Database: GenCC gene-disease validity submissions
Identifier: MONDO:0009123

Genes (1):
- DBH (dopamine beta-hydroxylase): moderate (autosomal recessive, Ambry Genetics); strong (autosomal recessive, Labcorp Genetics (formerly Invitae)) PMID:7715704 PMID:11857564; supportive (autosomal recessive, Orphanet) PMID:20301647; strong (autosomal recessive, PanelApp Australia) PMID:11857564
